Relations of Homo sapiens C14orf180 in curated interaction databases, through Pathway Commons

C14orf180 interacts with AQP3 (IntAct/BioGRID) [PMID 32296183]; AQP6 (IntAct/BioGRID) [PMID 32296183]; ASZ1 (IntAct/BioGRID) [PMID 32296183]; BIK (IntAct/BioGRID) [PMID 32296183]; CD74 (IntAct/BioGRID) [PMID 32296183]; CD79A (IntAct/BioGRID) [PMID 32296183]; CISD2 (IntAct/BioGRID) [PMID 32296183]; CLEC7A (IntAct/BioGRID) [PMID 32296183]; CPLX4 (IntAct/BioGRID) [PMID 32296183]; CYBC1 (IntAct/BioGRID) [PMID 32296183]; EBAG9 (IntAct/BioGRID) [PMID 32296183]; ERGIC3 (IntAct/BioGRID) [PMID 32296183]; FAM174A (IntAct/BioGRID) [PMID 32296183]; FAM209A (IntAct/BioGRID) [PMID 32296183]; GPR152 (IntAct/BioGRID) [PMID 32296183]; GPRC5D (IntAct/BioGRID) [PMID 32296183]; GPX8 (IntAct/BioGRID) [PMID 32296183]; HAS3 (IntAct/BioGRID) [PMID 32296183]; KASH5 (IntAct/BioGRID) [PMID 32296183]; KCNJ6 (IntAct/BioGRID) [PMID 32296183]; LHFPL5 (IntAct/BioGRID) [PMID 32296183]; LIME1 (IntAct/BioGRID) [PMID 32296183]; MFF (IntAct/BioGRID) [PMID 32296183]; MFSD14B (IntAct/BioGRID) [PMID 32296183]; MGST3 (IntAct/BioGRID) [PMID 32296183].
C14orf180 interacts with MUC1 (IntAct/BioGRID) [PMID 32296183]; NCR3LG1 (IntAct/BioGRID) [PMID 32296183]; PDZK1IP1 (IntAct/BioGRID) [PMID 32296183]; PPP1CB (IntAct/BioGRID) [PMID 32296183]; PPP1CC (IntAct/BioGRID) [PMID 32296183]; REEP4 (IntAct/BioGRID) [PMID 32296183]; SAR1A (IntAct/BioGRID) [PMID 32296183]; SLC35C2 (IntAct/BioGRID) [PMID 32296183]; TEX29 (IntAct/BioGRID) [PMID 32296183]; TIMMDC1 (IntAct/BioGRID) [PMID 32296183]; TM4SF19 (IntAct/BioGRID) [PMID 32296183]; TMEM106C (IntAct/BioGRID) [PMID 32296183]; TMEM14B (IntAct/BioGRID) [PMID 32296183]; TMEM167B (IntAct/BioGRID) [PMID 32296183]; TMEM207 (IntAct/BioGRID) [PMID 32296183]; TMEM31 (BioGRID) [PMID 32296183]; TMEM51 (IntAct/BioGRID) [PMID 32296183]; TMEM80 (IntAct/BioGRID) [PMID 32296183]; VSIR (IntAct/BioGRID) [PMID 32296183]; ZDHHC15 (IntAct/BioGRID) [PMID 32296183].